Gene list: Pre-NOTCH Transcription and Translation
Species: Homo sapiens
Database: Harmonizome dataset Reactome Pathways
Link: http://www.reactome.org/PathwayBrowser/#/R-HSA-1912408
Set type: pathway
Association: protein-pathway associations from curated pathways
Measurement: association by literature curation

Genes (41):
NOTCH2, MIR449C, AGO3, MAMLD1, TFDP1, EP300, MOV10, AGO1, MIR181C, KAT2A, E2F1, AGO2, NOTCH3, MIR200C, MIR34C, NOTCH1, MIR449A, TFDP2, E2F3, CCND1, JUN, KAT2B, MIR150, MIR206, MAML2,
NOTCH4, MIR34A, CREBBP, TNRC6C, SNW1, MIR34B, TP53, MAML1, TNRC6B, AGO4, MIR449B, RBPJ, MAML3, TNRC6A, MIR302A, MIR200B
